tRNA 5'-leader removal
Pseudomonas aeruginosa PAO1, Gene Ontology annotations

Generation of the mature 5'-end of the tRNA, usually via an endonucleolytic cleavage by RNase P.

Identifier: GO:0001682
Synonyms: tRNA 5' leader removal
Parent terms: is a tRNA 5'-end processing
Aspect: biological process
Evidence codes: IEA electronic annotation

Genes annotated directly (1):
- rnpA (ribonuclease P): involved in, IEA
